Curated Gene Ontology annotations of one organism (part 1 of 3)
Evidence codes: IC inferred by curator; IDA direct assay; IEP expression pattern; IMP mutant phenotype; IPI physical interaction; ISA sequence alignment; ISS sequence or structural similarity; TAS traceable author statement

BAT3 complex (cellular component, GO:0071818)
- GET4 (Golgi to ER traffic protein 4 homolog): part of, ISS

Golgi apparatus (cellular component, GO:0005794)
- ARL3 (ADP-ribosylation factor-like protein 3): located in, ISS
- B5FY69 (ADP-ribosylation factor-like protein 1): located in, ISS
- Q9IA33 (G-protein coupled receptors family 1 profile domain-containing protein): colocalizes with, ISS (part of retinal cone cell)

Ragulator complex (cellular component, GO:0071986)
- LAMTOR2 (Ragulator complex protein LAMTOR2): part of, ISS
- LAMTOR3 (Ragulator complex protein LAMTOR3): part of, ISS

SAGA complex (cellular component, GO:0000124)
- ENY2 (Transcription and mRNA export factor ENY2): part of, ISS

SOSS complex (cellular component, GO:0070876)
- INIP (SOSS complex subunit C): part of, ISS

U2-type catalytic step 1 spliceosome (cellular component, GO:0071006)
- EIF4A3 (Eukaryotic initiation factor 4A-III): part of, ISS

Z disc (cellular component, GO:0030018)
- VCL (Vinculin): located in, ISS (part of skeletal muscle myoblast)

actin cytoskeleton (cellular component, GO:0015629)
- VCL: located in, ISS

anchoring junction (cellular component, GO:0070161)
- BBLN (Bublin coiled-coil protein): located in, ISS

apical part of cell (cellular component, GO:0045177)
- HCRTR2 (Orexin receptor type 2): located in, ISS (part of proventriculus; part of mesentery of jejunum; part of ileal epithelium; part of caecum epithelium; part of nerve fiber)

aryl hydrocarbon receptor complex (cellular component, GO:0034751)
- ARNT (Aryl hydrocarbon receptor nuclear translocator): part of, ISS

axon (cellular component, GO:0030424)
- KCNAB2 (Voltage-gated potassium channel subunit beta-2): located in, IDA (part of neuron projection bundle connecting eye with brain; part of sciatic nerve) PMID:23818387
- LOC100221863 (Neuronal acetylcholine receptor subunit alpha-7): located in, ISS (part of midbrain; part of diencephalic nucleus; part of neuropil)
- LOC100228395 (Neuronal acetylcholine receptor subunit alpha-7): located in, ISS (part of midbrain; part of diencephalic nucleus; part of neuropil)
- CHRNB2 (Cholinergic receptor nicotinic beta 2 subunit): located in, ISS (part of midbrain; part of diencephalic nucleus; part of neuropil)
- CNTNAP2 (Contactin associated protein-like 2): located in, IDA (part of neuron projection bundle connecting eye with brain; part of sciatic nerve) PMID:23818387; located in, IDA (part of optic chiasma; part of lateral forebrain bundle; part of middle white layer of superior colliculus) PMID:23818387
- Q4JHT7 (Brain-derived neurotrophic factor): located in, IDA (part of hyperpallium; part of neuron; part of neuropil; part of arcopallium; part of nucleus of brain) PMID:9736753

axon terminus (cellular component, GO:0043679)
- H0ZT53 (Secreted protein): located in, IDA (part of neuropil; part of arcopallium; part of neuron) PMID:8874899

bicellular tight junction (cellular component, GO:0005923)
- ACTN1 (Actinin alpha 1): located in, ISS

calcineurin complex (cellular component, GO:0005955)
- PPP3CB (Serine/threonine-protein phosphatase): part of, ISS

cell body (cellular component, GO:0044297)
- CNR1 (Cannabinoid receptor 1): located in, IDA (exists during vocal learning; part of lateral part of mediodorsal nucleus of the thalamus; exists during vocal learning; part of medial geniculate body; exists during vocal learning) PMID:16615122; located in, IDA (part of robust nucleus of arcopallium; exists during vocal learning; part of telencephalic song nucleus HVC; exists during vocal learning; part of area X of basal ganglion) PMID:16615122
- ACTC1 (ACTC protein): located in, ISS (part of mesenchymal stem cell)
- CYP19A1 (aromatase): located in, IDA (part of nidopallium; part of neuron; part of preoptic area; part of neuron) PMID:24105482; located in, IDA (part of nidopallium) PMID:26109659
- VLDLR (Very low-density lipoprotein receptor): located in, IDA (part of Purkinje cell; part of medium spiny neuron) PMID:27105823
- FoxP2 (Forkhead box protein P2): located in, IDA (part of Purkinje cell; part of medium spiny neuron) PMID:27105823
- DAGLA (Diacylglycerol lipase-alpha): located in, IDA (part of area X of basal ganglion; part of telencephalic song nucleus HVC; part of robust nucleus of arcopallium) PMID:24140814; located in, IDA (part of lateral part of mediodorsal nucleus of the thalamus; part of medial geniculate body) PMID:24140814
- Q6B515 (Tyrosine-protein kinase receptor): located in, IDA (part of neuropil; part of arcopallium; part of nucleus of brain; part of neuron; part of telencephalon) PMID:10882835
- CALB1 (Calbindin): located in, IDA (part of cerebellum; part of Purkinje cell) PMID:17722049
- foxp2 (Fork-head domain-containing protein): located in, IDA (part of Purkinje cell; part of medium spiny neuron) PMID:27105823
- Q9IA33: located in, ISS (part of retinal cell)

cell body fiber (cellular component, GO:0070852)
- DAB1 (PID domain-containing protein): located in, IDA (part of area X of basal ganglion) PMID:27105823
- CALB1: located in, IDA (part of telencephalon; part of hippocampal formation; part of arcopallium; part of basal ganglion) PMID:17722049

cell junction (cellular component, GO:0030054)
- BBLN: located in, ISS

cell leading edge (cellular component, GO:0031252)
- ACTN1: located in, ISS

cell-cell contact zone (cellular component, GO:0044291)
- FLCN (Folliculin): colocalizes with, ISS

centrosome (cellular component, GO:0005813)
- ARL3: located in, ISS
- mzt1 (Mitotic-spindle organizing protein 1): located in, ISS

cilium (cellular component, GO:0005929)
- ARL3: located in, ISS
- IFT43 (Intraflagellar transport protein 43 homolog): located in, ISS

cyclin-dependent protein kinase holoenzyme complex (cellular component, GO:0000307)
- CCND1 (Cyclin D1): part of, ISS

cytoplasm (cellular component, GO:0005737)
- SVBP (Small vasohibin-binding protein): located in, ISS
- ACTC1: located in, ISS (part of mesenchymal stem cell)
- LOC100221863: located in, ISS (part of midbrain; part of diencephalic nucleus; part of neuropil)
- ESR1 (Estrogen receptor): located in, ISS
- NCBP2 (Nuclear cap-binding protein subunit 2): located in, ISS
- Q563Y0 (Large ribosomal subunit protein uL22): located in, IDA (part of brain) PMID:20933575
- EIF2S1 (Eukaryotic translation initiation factor 2 subunit 1): located in, ISS
- LOC100228395: located in, ISS (part of midbrain; part of diencephalic nucleus; part of neuropil)
- NR3C1 (Glucocorticoid receptor): located in, ISS
- AHR (Aryl hydrocarbon receptor): located in, ISS
- CHRNB2: located in, ISS (part of midbrain; part of diencephalic nucleus; part of neuropil)
- CALB1: located in, IDA (part of nucleus of thalamus) PMID:17722049
- RPS3A (Small ribosomal subunit protein eS1): located in, ISS
- EIF4A3: located in, ISS
- AIFM2 (Ferroptosis suppressor protein 1): located in, ISS
- B5FX97 (Eukaryotic translation initiation factor 4E): located in, ISS
- Q2VP86 (Androgen receptor): located in, IDA (part of brain) PMID:20933575
- HSP90AA1 (Histidine kinase/HSP90-like ATPase domain-containing protein): located in, ISS
- TH (Tyrosine 3-monooxygenase): located in, ISS (part of adrenal medulla)
- Q4JHT7: located in, IDA (part of hyperpallium; part of neuron; part of neuropil; part of arcopallium; part of nucleus of brain) PMID:9736753
- ALYREF (THO complex subunit 4): located in, ISS
- B5FY69: located in, ISS
- EGR1 (Early growth response protein 1): located in, ISS; located in, ISA PMID:9501495
- FLCN: located in, ISS
- LOC100232117 (superoxide dismutase): located in, ISS (part of pigmented layer of retina; part of outer plexiform layer of retina; part of retinal ganglion cell; part of camera-type eye photoreceptor cell)

cytoplasmic microtubule (cellular component, GO:0005881)
- ARL3: located in, ISS

cytosol (cellular component, GO:0005829)
- GET4: located in, ISS
- Q4JHT6 (Alpha-synuclein): located in, IDA (part of brain) PMID:7646890
- B5G014 (Alpha-synuclein): located in, IDA (part of brain) PMID:7646890
- B5G015 (Alpha-synuclein): located in, IDA (part of brain) PMID:7646890
- MOCS2 (Molybdopterin synthase catalytic subunit): located in, ISS

dendrite (cellular component, GO:0030425)
- LOC100221863: located in, ISS (part of midbrain; part of diencephalic nucleus; part of neuropil)
- CYP19A1: located in, IDA (part of hippocampal formation; part of diencephalon; part of magnocellular nucleus of stria terminalis; part of striatum) PMID:10880992
- H0ZT53: located in, IDA (part of neuropil; part of arcopallium; part of neuron) PMID:8874899
- LOC100228395: located in, ISS (part of midbrain; part of diencephalic nucleus; part of neuropil)
- CHRNB2: located in, ISS (part of midbrain; part of diencephalic nucleus; part of neuropil)

dendritic branch (cellular component, GO:0044307)
- CALB1: located in, IDA (part of cerebellum; part of Purkinje cell) PMID:17722049

dendritic spine (cellular component, GO:0043197)
- CASP3 (Caspase-3): located in, IDA (part of neuron; part of nidopallium) PMID:17178408

dense body (cellular component, GO:0097433)
- ACTN1: located in, ISS

eukaryotic translation initiation factor 3 complex (cellular component, GO:0005852)
- EIF3H (Eukaryotic translation initiation factor 3 subunit H): part of, ISS
- EIF3I (Eukaryotic translation initiation factor 3 subunit I): part of, ISS

extracellular matrix (cellular component, GO:0031012)
- TGFB2 (Transforming growth factor beta): located in, ISS
- Q4JHT7: located in, IDA (part of neuropil; part of area X of basal ganglion; part of striatum; part of telencephalic song nucleus HVC) PMID:9736753

extracellular region (cellular component, GO:0005576)
- SVBP: located in, ISS
- SHH (Hedgehog protein): located in, ISS
- LPN (Leptin): located in, IDA PMID:24823393
- MSTN (Growth/differentiation factor 8): located in, ISS
- TGFB2: located in, ISS
- RRBP1 (Ribosome receptor lysine/proline rich domain-containing protein): located in, ISS
- B5G2S9 (creatine kinase): located in, ISS
- B5G2T4 (creatine kinase): located in, ISS
- adissp (Adipose-secreted signaling protein): located in, ISS
- B5G2T1 (creatine kinase): located in, ISS

filopodium (cellular component, GO:0030175)
- CNR1: located in, IDA PMID:22568949
- ACTC1: located in, ISS (part of mesenchymal stem cell)

focal adhesion (cellular component, GO:0005925)
- ACTN1: located in, ISS
- PXN (Paxillin): located in, ISS
- VCL: located in, ISS

gamma-tubulin ring complex (cellular component, GO:0000931)
- mzt1: part of, ISS

inner dense plaque of desmosome (cellular component, GO:0090637)
- ACTN1: located in, ISS

intermediate filament (cellular component, GO:0005882)
- BBLN: colocalizes with, ISS

intraciliary transport particle A (cellular component, GO:0030991)
- IFT43: part of, ISS

lamellipodium (cellular component, GO:0030027)
- ACTC1: located in, ISS (part of mesenchymal stem cell)
- ACTN1: located in, ISS

late endosome (cellular component, GO:0005770)
- LAMTOR2: located in, ISS

late endosome membrane (cellular component, GO:0031902)
- LAMTOR2: located in, ISS
- LAMTOR3: located in, ISS

lateral plasma membrane (cellular component, GO:0016328)
- ACTN1: located in, ISS

lipid droplet (cellular component, GO:0005811)
- AIFM2: located in, ISS

lysosomal membrane (cellular component, GO:0005765)
- LAMTOR2: located in, ISS; is active in, ISS
- LAMTOR3: is active in, ISS

membrane (cellular component, GO:0016020)
- CNR1: located in, IDA (part of brain) PMID:10700562
- RPE65 (Retinoid isomerohydrolase): located in, ISS
- H0ZT53: located in, IDA (part of forebrain) PMID:8874899
- TGFBR2 (TGF-beta receptor type-2): located in, ISS
- TGFBR1 (TGF-beta receptor type-1): located in, ISS
- LEPR (Leptin receptor): located in, IC PMID:24823393

midbody (cellular component, GO:0030496)
- ARL3: located in, ISS
- FLCN: colocalizes with, ISS

mitochondrial membrane (cellular component, GO:0031966)
- AIFM2: located in, ISS

mitochondrial outer membrane (cellular component, GO:0005741)
- CNR1: located in, ISS

mitochondrion (cellular component, GO:0005739)
- etfrf1 (Electron transfer flavoprotein regulatory factor 1): located in, ISS

molybdopterin synthase complex (cellular component, GO:1990140)
- MOCS2: part of, ISS

muscle tendon junction (cellular component, GO:0005927)
- VCL: located in, ISS (part of latissimus dorsi muscle; part of muscle cell)

neuromuscular junction (cellular component, GO:0031594)
- VCL: located in, ISS (part of latissimus dorsi muscle; part of muscle cell)

neuron projection (cellular component, GO:0043005)
- TH: located in, IMP (part of nidopallium) PMID:15342742
- CNTNAP2: located in, IDA (part of Purkinje cell) PMID:23818387
- H0Z5G7 (Dopamine beta-hydroxylase): located in, IDA (part of nidopallium) PMID:26109659

neuronal cell body (cellular component, GO:0043025)
- CYP19A1: located in, IDA (part of preoptic area; part of magnocellular nucleus of stria terminalis; part of Purkinje cell; part of cerebellum; part of hippocampal formation) PMID:10880992
- H0ZT53: located in, IDA (part of arcopallium; part of neuron) PMID:8874899
- DAGLA: located in, IDA (part of Purkinje cell) PMID:24140814
- CNTNAP2: located in, IDA (part of Purkinje cell) PMID:23818387; located in, IDA (part of hippocampal formation; part of robust nucleus of arcopallium) PMID:23818387

nuclear speck (cellular component, GO:0016607)
- EIF4A3: located in, ISS
- ALYREF: located in, ISS

nucleoplasm (cellular component, GO:0005654)
- EGR1: located in, ISA PMID:9501495

nucleus (cellular component, GO:0005634)
- ARL3: located in, ISS
- ESR1: located in, ISS; located in, ISS (part of left ovary; part of germinal epithelium of ovary; part of primordial ovarian follicle; part of granulosa cell layer; part of right ovary)
- Q563Y1 (Ribosomal protein L37): located in, IDA (part of brain) PMID:20933575
- INIP: located in, ISS
- NCBP2: located in, ISS
- CCND1: located in, ISS
- SKIL (c-SKI SMAD4-binding domain-containing protein): located in, ISS
- NR3C1: located in, ISS
- AHR: located in, ISS
- PROX1 (Prospero domain-containing protein): located in, ISS
- ACTR6 (Actin-related protein 6): located in, ISS
- B5FY56 (Ribosomal protein L37): located in, IDA (part of brain) PMID:20933575
- CALB1: located in, IDA (part of nucleus of thalamus) PMID:17722049
- RPS3A: located in, ISS
- SKI (Ski oncogene): located in, ISS
- B5G0E5 (Large ribosomal subunit protein eL37): located in, IDA (part of brain) PMID:20933575
- EIF4A3: located in, ISS
- AIFM2: located in, ISS
- Q2VP86: located in, IDA (part of brain) PMID:20933575
- RPL37 (Ribosomal protein L37): located in, IDA (part of brain) PMID:20933575
- HSP90AA1: located in, ISS
- ALYREF: located in, ISS
- EGR1: located in, ISS; located in, ISA PMID:9501495
- FLCN: located in, ISS

outer dense plaque of desmosome (cellular component, GO:0090636)
- ACTN1: located in, ISS
- VCL: located in, ISS (part of latissimus dorsi muscle; part of muscle cell; adjacent to sarcolemma)

perikaryon (cellular component, GO:0043204)
- LOC100221863: located in, ISS (part of midbrain; part of diencephalic nucleus; part of neuropil)
- LOC100228395: located in, ISS (part of midbrain; part of diencephalic nucleus; part of neuropil)
- CHRNB2: located in, ISS (part of midbrain; part of diencephalic nucleus; part of neuropil)

perinuclear region of cytoplasm (cellular component, GO:0048471)
- HCRTR2: located in, ISS (part of proventriculus; part of mesentery of jejunum; part of ileal epithelium; part of caecum epithelium; part of nerve fiber)
- RRBP1: located in, ISS
- B5FX97: located in, ISS

photoreceptor connecting cilium (cellular component, GO:0032391)
- ARL3: located in, ISS

photoreceptor inner segment membrane (cellular component, GO:0060342)
- Q9IA33: located in, ISS (part of retinal cone cell)

photoreceptor outer segment (cellular component, GO:0001750)
- Q9IA36 (Rhodopsin): located in, ISS (part of retina)
- Q9IA33: located in, ISS (part of retinal cone cell)

plasma membrane (cellular component, GO:0005886)
- CNR1: located in, ISS; located in, IDA PMID:22568949
- PRKCA (Protein kinase C): located in, ISS
- VT1 (G-protein coupled receptors family 1 profile domain-containing protein): located in, ISS
- PXN: located in, ISS
- AIFM2: located in, ISS
- PLP1 (Myelin proteolipid protein): located in, ISS
- LOC115496608 (Actin, cytoplasmic type 5): located in, ISS
- FLCN: located in, ISS

postsynaptic density (cellular component, GO:0014069)
- CASP3: located in, IDA (part of nidopallium; part of neuron) PMID:17178408

presynapse (cellular component, GO:0098793)
- CNR1: located in, ISS

protease inhibitor complex (cellular component, GO:0097179)
- CASP3: part of, IDA (part of brain) PMID:17178408
- XIAP (E3 ubiquitin-protein ligase XIAP): part of, IDA (part of brain) PMID:17178408

sarcolemma (cellular component, GO:0042383)
- ACTN1: located in, ISS
- VCL: located in, ISS (part of skeletal muscle myoblast)

secretory granule (cellular component, GO:0030141)
- RRBP1: located in, ISS

skeletal muscle myofibril (cellular component, GO:0098723)
- VCL: located in, ISS (part of skeletal muscle myoblast); located in, ISS (part of latissimus dorsi muscle; part of muscle cell)

small-subunit processome (cellular component, GO:0032040)
- RPS3A: part of, ISS

smooth muscle dense body (cellular component, GO:0030486)
- ACTN1: located in, ISS

spindle (cellular component, GO:0005819)
- mzt1: located in, ISS

spindle microtubule (cellular component, GO:0005876)
- ARL3: located in, ISS

stress fiber (cellular component, GO:0001725)
- ACTN1: located in, ISS
- PXN: located in, ISS
- VCL: located in, ISS

subapical part of cell (cellular component, GO:0120219)
- BBLN: located in, ISS

synapse (cellular component, GO:0045202)
- Q4JHT6: located in, IDA (part of molecular layer of cerebellar cortex) PMID:7646890
- B5G014: located in, IDA (part of molecular layer of cerebellar cortex) PMID:7646890
- B5G015: located in, IDA (part of molecular layer of cerebellar cortex) PMID:7646890

terminal bouton (cellular component, GO:0043195)
- CYP19A1: located in, IDA (part of arcopallium; part of nucleus of brain; part of telencephalic song nucleus HVC; part of neuropil) PMID:10880992
- CALB1: located in, IDA (part of telencephalon) PMID:17722049

terminal web (cellular component, GO:1990357)
- ACTN1: located in, ISS

trans-Golgi network (cellular component, GO:0005802)
- B5FY69: located in, ISS

transcription regulator complex (cellular component, GO:0005667)
- ARNT: part of, ISS
- SKIL: part of, ISS
- SKI: part of, ISS

vesicle (cellular component, GO:0031982)
- Q9IA33: located in, ISS (part of retinal cone cell)

zonula adherens (cellular component, GO:0005915)
- ACTN1: located in, ISS

3-oxo-5-alpha-steroid 4-dehydrogenase activity (molecular function, GO:0003865)
- AKR1D1 (NADP-dependent oxidoreductase domain-containing protein): enables, IMP (occurs in telencephalon; has input androst-4-ene-3,17-dione; has output estrone; has input testosterone) PMID:9098536
- SRD5A3 (Polyprenal reductase): enables, IMP (occurs in telencephalon; has input androst-4-ene-3,17-dione; has output 5alpha-androstane-3,17-dione; has input testosterone; has output 17beta-hydroxy-5alpha-androstan-3-one) PMID:9098536

ATP hydrolysis activity (molecular function, GO:0016887)
- EIF4A3: enables, ISS

BIR domain binding (molecular function, GO:1990525)
- CASP3: enables, IPI with UniProtKB:H0YZU0 (occurs in brain) PMID:17178408

C5-methylcytidine-containing RNA reader activity (molecular function, GO:0062153)
- ALYREF: enables, ISS

DNA binding (molecular function, GO:0003677)
- FoxP2: enables, ISS
- EGR1: enables, TAS PMID:9501495; enables, ISA PMID:9501495

DNA-binding transcription factor activity (molecular function, GO:0003700)
- EGR1: enables, ISA PMID:9501495; enables, ISS

DNA-binding transcription factor binding (molecular function, GO:0140297)
- SKIL: enables, ISS
- SKI: enables, ISS
- B5FX97: enables, ISS

G protein-coupled receptor activity (molecular function, GO:0004930)
- VT1: enables, ISS

GDP binding (molecular function, GO:0019003)
- ARL3: enables, ISS

GTP binding (molecular function, GO:0005525)
- ARL3: enables, ISS
- B5FY69: enables, ISS

GTPase activity (molecular function, GO:0003924)
- ARL3: enables, ISS
- B5FY69: enables, ISS

MHC class II protein binding (molecular function, GO:0042289)
- B5FYD5 (Macrophage migration inhibitory factor): enables, ISS
- B5FYD1 (Macrophage migration inhibitory factor): enables, ISS
- B5FYD3 (Macrophage migration inhibitory factor): enables, ISS

RNA 7-methylguanosine cap binding (molecular function, GO:0000340)
- NCBP2: enables, ISS

RNA polymerase II transcription regulatory region sequence-specific DNA binding (molecular function, GO:0000977)
- EGR1: enables, ISA PMID:9501495

all-trans-retinyl-ester hydrolase, 11-cis retinol forming activity (molecular function, GO:0052885)
- RPE65: enables, ISS

alpha-actinin binding (molecular function, GO:0051393)
- ACTN1: enables, ISS
- VCL: enables, ISS

amyloid-beta binding (molecular function, GO:0001540)
- TGFB2: enables, ISS

aromatase activity (molecular function, GO:0070330)
- CYP19A1: enables, IDA (has input androst-4-ene-3,17-dione; has output estrone; has output estradiol) PMID:10480985; enables, IDA (occurs in brain; has input androst-4-ene-3,17-dione; has output estrone; has output 17beta-estradiol; occurs in pituitary gland) PMID:2034664; enables, IMP (occurs in telencephalon; has input androst-4-ene-3,17-dione; has output estradiol; has input testosterone) PMID:9098536

Organism: Taeniopygia guttata
